# positive regulation of establishment of protein localization to telomere

Organism: Rattus norvegicus
Source: Gene Ontology annotations
Aspect: biological process
Evidence codes: IEA electronic annotation; ISO sequence orthology

Any process that activates or increases the frequency, rate or extent of establishment of protein localization to telomere.

Genes annotated directly (3):
- Wrap53 (WD repeat containing, antisense to TP53): involved in, IEA; ISO
- Cct6a (chaperonin containing TCP1 subunit 6A): acts upstream of, ISO
- Tcp1 (t-complex 1): acts upstream of, ISO

Identifier: GO:1904851
Synonyms: positive regulation of establishment of protein localisation to telomere; positive regulation of establishment of protein localization to chromosome, telomeric region; up regulation of establishment of protein localisation to telomere; up regulation of establishment of protein localization to chromosome, telomeric region; up regulation of establishment of protein localization to telomere; up-regulation of establishment of protein localisation to telomere
Parent terms: is a regulation of establishment of protein localization to telomere; is a positive regulation of establishment of protein localization
Regulates: positively regulates establishment of protein localization to telomere
